Organism: Sus scrofa
Source: Gene Ontology annotations
Aspect: molecular function
Evidence codes: IBA biological aspect of ancestor; IEA electronic annotation; ISS sequence or structural similarity

Genes annotated directly (2):
- STT3A (STT3 oligosaccharyltransferase complex catalytic subunit A): enables, IEA; IBA
- STT3B (STT3 oligosaccharyltransferase complex catalytic subunit B): enables, IEA; ISS; IBA

GO term: dolichyl-diphosphooligosaccharide-protein glycotransferase activity
Catalysis of the reaction: dolichyl diphosphooligosaccharide + protein L-asparagine = dolichyl diphosphate + a glycoprotein with the oligosaccharide chain attached by glycosylamine linkage to protein L-asparagine.
Identifier: GO:0004579
Synonyms: asparagine N-glycosyltransferase activity; dolichyl-diphosphooligosaccharide-protein glycosyltransferase activity; dolichyl-diphosphooligosaccharide:protein-L-asparagine oligopolysaccharidotransferase activity; dolichyldiphosphooligosaccharide-protein glycosyltransferase activity; dolichyldiphosphooligosaccharide-protein oligosaccharyltransferase activity; dolichyldiphosphoryloligosaccharide-protein oligosaccharyltransferase activity
Parent terms: is a oligosaccharyl transferase activity
